Kanzaki disease
Danio rerio, Alliance of Genome Resources disease annotations

A Schindler disease characterized by adult-onset of angiokeratoma corporis diffusum and mild intellectual impairment that has material basis in homozygous mutation in the gene encoding alpha-N-galactosaminidase (NAGA) on chromosome 22q13.

Identifier: DOID:0112319
Synonyms: alpha-N-acetylgalactosaminidase deficiency adult onset; Alpha-N-acetylgalactosaminidase deficiency type 2; alpha-N-Acetylgalactosaminidase Deficiency, Type II; NAGA deficiency type 2; NAGA Deficiency, Type II; Schindler disease, type 2
Parent terms: is a Schindler disease
Evidence codes: IEA electronic annotation

Associated genes (1):
- naga (N-acetylgalactosaminidase, alpha): implicated via orthology, IEA based on NAGA (Hsa)
